Relations of Homo sapiens ARFIP1 in curated interaction databases, through Pathway Commons

ARFIP1 interacts with AACS (BioGRID) [PMID 26344197]; ACTB (BioGRID) [PMID 34079125]; ADSS2 (BioGRID) [PMID 26344197]; AFF1 (IntAct/BioGRID) [PMID 32296183]; AKR1A1 (BioGRID) [PMID 26344197]; ARF1 (IntAct/BioGRID/HPRD) [PMID 9038142, 22981988, 35844135]; ARF3 (IntAct/BioGRID/HPRD) [PMID 9038142, 10413101, 22981988, 35844135]; ARF4 (BioGRID) [PMID 35844135]; ARF5 (BioGRID) [PMID 9038142, 35844135]; ARF6 (BioGRID) [PMID 34079125]; ARFIP2 (IntAct/BioGRID) [PMID 26186194, 28514442, 32296183, 33961781, 35271311]; ARL1 (IntAct/BioGRID) [PMID 22981988, 35271311, 35844135]; ARL14 (BioGRID) [PMID 35844135]; ATG9A (BioGRID) [PMID 34369648]; ATOX1 (BioGRID) [PMID 26344197]; ATP6V1C1 (BioGRID) [PMID 22863883]; B3GAT1 (BioGRID) [PMID 34079125]; BAG2 (BioGRID) [PMID 33961781]; BET1 (IntAct/BioGRID) [PMID 29568061]; BSND (IntAct/BioGRID) [PMID 32296183]; CDC5L (IntAct/BioGRID) [PMID 20467437]; CDH1 (BioGRID) [PMID 25468996]; CEP41 (BioGRID) [PMID 35831314]; CFTR (IntAct) [PMID 36012204]; CLPB (IntAct/BioGRID) [PMID 28514442, 33961781].
ARFIP1 interacts with CMTM5 (IntAct/BioGRID) [PMID 32296183]; CNPY3 (BioGRID) [PMID 36966971]; DESI2 (IntAct/BioGRID) [PMID 32296183]; DNAJB6 (BioGRID) [PMID 33961781]; DNM1L (BioGRID) [PMID 22863883]; DPYSL2 (BioGRID) [PMID 26344197]; DYNLT1 (BioGRID) [PMID 26638075]; EBAG9 (BioGRID) [PMID 34079125]; ECH1 (BioGRID) [PMID 26344197]; ELOVL5 (BioGRID) [PMID 34079125]; FLNB (BioGRID) [PMID 26344197]; G6PD (BioGRID) [PMID 26344197]; GART (BioGRID) [PMID 26344197]; GFUS (BioGRID) [PMID 26344197]; GIMAP2 (BioGRID) [PMID 33961781]; GJD3 (BioGRID) [PMID 34079125]; H4C1 (BioGRID) [PMID 22863883]; H4C11 (BioGRID) [PMID 22863883]; H4C12 (BioGRID) [PMID 22863883]; H4C13 (BioGRID) [PMID 22863883]; H4C14 (BioGRID) [PMID 22863883]; H4C15 (BioGRID) [PMID 22863883]; H4C16 (BioGRID) [PMID 22863883]; H4C2 (BioGRID) [PMID 22863883]; H4C3 (BioGRID) [PMID 22863883].
ARFIP1 interacts with H4C4 (BioGRID) [PMID 22863883]; H4C5 (BioGRID) [PMID 22863883]; H4C6 (BioGRID) [PMID 22863883]; H4C8 (BioGRID) [PMID 22863883]; H4C9 (BioGRID) [PMID 22863883]; HAUS2 (BioGRID) [PMID 35271311]; HAUS6 (BioGRID) [PMID 35271311]; HAUS7 (BioGRID) [PMID 35271311]; HSD17B8 (BioGRID) [PMID 26344197]; HSPA1A (BioGRID) [PMID 33961781]; HSPA1B (BioGRID) [PMID 33961781]; HSPA1L (BioGRID) [PMID 33957083]; HSPA7 (BioGRID) [PMID 33961781]; HSPA8 (IntAct/BioGRID) [PMID 28514442, 29568061, 33961781]; HSPBP1 (IntAct/BioGRID) [PMID 28514442, 33961781]; IDE (BioGRID) [PMID 22863883]; KBTBD4 (BioGRID) [PMID 33417871]; KIF14 (BioGRID) [PMID 31586073]; KRT27 (IntAct/BioGRID) [PMID 32296183]; KRT33B (IntAct/BioGRID) [PMID 32296183]; LAMP2 (BioGRID) [PMID 34079125]; LAMP3 (BioGRID) [PMID 34079125]; LAMTOR1 (BioGRID) [PMID 34079125]; LUC7L2 (BioGRID) [PMID 22863883]; LYPLA1 (BioGRID) [PMID 26344197].
ARFIP1 interacts with MAGEA6 (IntAct/BioGRID) [PMID 32296183]; MARCKS (BioGRID) [PMID 34079125]; MRPL42 (BioGRID) [PMID 33961781]; MVB12A (BioGRID) [PMID 26344197]; NAA40 (BioGRID) [PMID 33916271]; PAFAH1B2 (BioGRID) [PMID 26344197]; PDCD6 (BioGRID) [PMID 26344197]; PEX14 (BioGRID) [PMID 34079125]; PFKM (BioGRID) [PMID 26344197]; PFKP (BioGRID) [PMID 26344197]; PFN1 (BioGRID) [PMID 34079125]; PGM2L1 (BioGRID) [PMID 26344197]; PICK1 (IntAct/BioGRID) [PMID 26186194, 28514442, 33961781]; PLPBP (BioGRID) [PMID 26344197, 35831314]; PPP3CA (BioGRID) [PMID 26344197]; PRKD1 (IntAct) [PMID 22981988]; PRKD2 (IntAct) [PMID 23695357]; PRMT3 (BioGRID) [PMID 22863883]; PSMG3 (BioGRID) [PMID 22863883]; QDPR (BioGRID) [PMID 26344197]; RAB11A (BioGRID) [PMID 34079125, 37232246]; RAB25 (BioGRID) [PMID 37232246]; RAB2A (BioGRID) [PMID 34079125]; RAB35 (BioGRID) [PMID 34079125]; RAB3B (BioGRID) [PMID 34079125].
ARFIP1 interacts with RAB4A (BioGRID) [PMID 34079125, 37232246]; RAB5A (BioGRID) [PMID 34079125]; RAB5C (BioGRID) [PMID 34079125]; RAB7A (BioGRID) [PMID 34432599]; RAB9A (BioGRID) [PMID 34079125]; RAC3 (BioGRID) [PMID 31871319]; RECQL4 (BioGRID) [PMID 29229926]; RHOA (BioGRID) [PMID 31871319]; RHOB (BioGRID) [PMID 34079125]; RHOC (BioGRID) [PMID 31871319]; RPN2 (BioGRID) [PMID 36168628]; RPRM (IntAct/BioGRID) [PMID 32296183]; SARS1 (BioGRID) [PMID 26344197]; SCAMP1 (IntAct/BioGRID) [PMID 32296183]; SEC24A (BioGRID) [PMID 22863883]; SEC24D (BioGRID) [PMID 26344197]; SFT2D1 (IntAct/BioGRID) [PMID 32296183]; SHMT1 (BioGRID) [PMID 26344197]; SHMT2 (BioGRID) [PMID 22863883]; SLC2A4 (BioGRID/HPRD) [PMID 16396496]; SMAD4 (BioGRID) [PMID 31932471]; SMIM5 (IntAct/BioGRID) [PMID 32296183]; SMPD2 (IntAct/BioGRID) [PMID 32296183]; STAT3 (BioGRID) [PMID 22863883]; STIP1 (BioGRID) [PMID 26344197].
ARFIP1 interacts with STX7 (BioGRID) [PMID 34079125]; SYNGR3 (IntAct/BioGRID) [PMID 32296183]; TBC1D15 (BioGRID) [PMID 22863883]; TBCA (BioGRID) [PMID 26344197]; TCTE1 (IntAct) [PMID 26638075]; TFDP2 (BioGRID) [PMID 33961781]; TGOLN2 (IntAct/BioGRID) [PMID 29568061]; TMEM17 (IntAct/BioGRID) [PMID 26638075]; TMEM216 (IntAct/BioGRID) [PMID 26638075]; TMT1A (BioGRID) [PMID 34079125]; TNFRSF10D (IntAct/BioGRID) [PMID 32296183]; TRIM67 (BioGRID) [PMID 36215168]; TSNAX (BioGRID) [PMID 22863883]; TUSC2 (BioGRID) [PMID 33961781]; TXNDC9 (BioGRID) [PMID 26344197]; UBQLN2 (BioGRID) [PMID 33277362]; USP14 (BioGRID) [PMID 26344197]; YAP1 (BioGRID) [PMID 22863883]; ZFPL1 (BioGRID) [PMID 34079125].